PROGRESSIVE MYOCLONIC EPILEPSY
Homo sapiens, Enrichr library ClinVar 2025

Set type: genes associated with a disease
Resource: https://www.ncbi.nlm.nih.gov/clinvar/

Genes (9):
- CERS1 (ceramide synthase 1)
- CSTB (cystatin B)
- GOSR2 (golgi SNAP receptor complex member 2)
- KCNC1 (potassium voltage-gated channel subfamily C member 1)
- KCTD7 (potassium channel tetramerization domain containing 7)
- LMNB2 (lamin B2)
- NHLRC1 (NHL repeat containing E3 ubiquitin protein ligase 1)
- PRICKLE2 (prickle planar cell polarity protein 2)
- SCARB2 (scavenger receptor class B member 2)
